Disease: autosomal recessive nonsyndromic deafness 4
Species: Drosophila melanogaster
Database: Alliance of Genome Resources disease annotations
Description: An autosomal recessive nonsyndromic deafness that has material basis in mutation in the SLC26A4 gene on chromosome 7q22.
Identifier: DOID:0110498
Synonyms: autosomal recessive deafness 4; AUTOSOMAL RECESSIVE NONSYNDROMIC HEARING LOSS 4; DFNB4; ENLARGED VESTIBULAR AQUEDUCT SYNDROME; FOXI1-RELATED CONDITION; neurosensory nonsyndromic recessive deafness 4
Parent terms: is a enlarged vestibular aqueduct; is a autosomal recessive nonsyndromic deafness
Evidence codes: IEA electronic annotation

Associated genes (2):
- Irk3 (Inwardly rectifying potassium channel 3): implicated via orthology, IEA based on KCNJ10 (Hsa)
- Prestin (prestin): implicated via orthology, IEA based on SLC26A4 (Hsa)
